Organism: Mus musculus
Source: TransmiR v3, ChIP-seq

Level 1: binding at a predicted promoter (30):
- mmu-mir-101b
- mmu-mir-101c
- mmu-mir-12180
- mmu-mir-12186
- mmu-mir-141
- mmu-mir-1893
- mmu-mir-1946b
- mmu-mir-1967
- mmu-mir-200c
- mmu-mir-3057
- mmu-mir-3083b
- mmu-mir-3087
- mmu-mir-3535
- mmu-mir-466j
- mmu-mir-5113
- mmu-mir-6374
- mmu-mir-6537
- mmu-mir-681
- mmu-mir-6912
- mmu-mir-6921
- mmu-mir-6922
- mmu-mir-702
- mmu-mir-707
- mmu-mir-7650
- mmu-mir-7671
- mmu-mir-7677
- mmu-mir-8107
- mmu-mir-8109
- mmu-mir-8114
- mmu-mir-8120

Level 2: binding at a promoter supported by high-throughput data (56):
mmu-mir-7654, mmu-mir-7063, mmu-mir-186, mmu-mir-3113, mmu-mir-1190, mmu-mir-7059, mmu-mir-16-1, mmu-mir-3077, mmu-mir-5618, mmu-mir-6911, mmu-mir-15a, mmu-mir-491, mmu-mir-7021, mmu-mir-6990, mmu-mir-687, mmu-mir-5128, mmu-mir-339, mmu-mir-6908, mmu-mir-6769b, mmu-mir-7058, mmu-mir-6962, mmu-mir-7061, mmu-mir-3069, mmu-mir-5046, mmu-mir-7092,
mmu-mir-3094, mmu-mir-3091, mmu-mir-7669, mmu-mir-7016, mmu-mir-30d, mmu-mir-744, mmu-mir-7663, mmu-mir-5619, mmu-mir-3084-1, mmu-mir-6931, mmu-mir-7043, mmu-mir-7652, mmu-mir-700, mmu-mir-7036a, mmu-mir-6904, mmu-mir-7219, mmu-let-7f-2, mmu-mir-324, mmu-mir-6968, mmu-mir-6920, mmu-mir-7683, mmu-mir-98, mmu-mir-3082, mmu-mir-7042, mmu-mir-7675,
mmu-mir-7a-1, mmu-mir-7033, mmu-mir-6391, mmu-mir-3112, mmu-mir-3569, mmu-mir-148a

Transcription factor: Bhlhe41 (basic helix-loop-helix family, member e41)
